Relations of Homo sapiens LRIG1 in curated interaction databases, through Pathway Commons

LRIG1 interacts with C1orf54 (BioGRID) [PMID 33961781]; CANT1 (IntAct/BioGRID) [PMID 26186194, 28514442, 33961781]; CBL (IntAct/BioGRID) [PMID 15282549]; CLEC12B (BioGRID) [PMID 33961781]; CLEC4D (BioGRID) [PMID 34709727]; CLGN (BioGRID) [PMID 33961781]; CLRN2 (BioGRID) [PMID 33961781]; CNPY3 (IntAct/BioGRID) [PMID 28514442, 33961781]; CNPY4 (IntAct/BioGRID) [PMID 28514442]; DEFA1 (BioGRID) [PMID 33961781]; DEFA1B (BioGRID) [PMID 33961781]; EGFR (IntAct/BioGRID) [PMID 15282549, 15345710, 16847455, 18542056, 20126551]; ERBB2 (IntAct/BioGRID) [PMID 15282549, 15345710, 20126551, 23723069]; ERBB3 (IntAct/BioGRID) [PMID 15282549]; ERBB4 (IntAct/BioGRID) [PMID 15282549, 15345710, 20126551]; FBXO2 (BioGRID) [PMID 33961781]; GAL3ST1 (IntAct/BioGRID) [PMID 26186194, 28514442, 33961781]; GLRX3 (IntAct/BioGRID) [PMID 29317492]; GML (IntAct/BioGRID) [PMID 28514442, 33961781]; HGS (BioGRID) [PMID 24828152]; HLA-DRA (IntAct/BioGRID) [PMID 26186194, 28514442]; HLA-E (IntAct/BioGRID) [PMID 28514442, 33961781]; IFNE (BioGRID) [PMID 33961781]; IL15 (BioGRID) [PMID 33961781]; INSL5 (BioGRID) [PMID 33961781].
LRIG1 interacts with KLRC1 (BioGRID) [PMID 33961781]; LIMCH1 (IntAct) [PMID 30429017]; LMBR1L (BioGRID) [PMID 31073040]; LMO7 (IntAct) [PMID 30429017]; LRIG2 (IntAct/BioGRID) [PMID 28514442, 33961781]; LRIG3 (IntAct/BioGRID) [PMID 23723069, 28514442, 33961781]; LRRC40 (IntAct/BioGRID) [PMID 28514442, 33961781]; LYZL1 (BioGRID) [PMID 33961781]; MET (IntAct/BioGRID) [PMID 17178829, 24828152]; MTFR1L (IntAct/BioGRID) [PMID 28514442, 33961781]; NBL1 (IntAct/BioGRID) [PMID 32296183]; NLRP7 (BioGRID) [PMID 33838681]; ODR4 (BioGRID) [PMID 33961781]; PDGFRA (BioGRID) [PMID 33961781]; PON2 (IntAct/BioGRID) [PMID 26186194, 28514442, 33961781]; PTPRK (IntAct/BioGRID) [PMID 26186194, 28514442, 33961781]; RAB4A (IntAct/BioGRID) [PMID 28514442, 33961781]; RAB7A (BioGRID) [PMID 34432599]; RET (IntAct) [PMID 29436694]; RLN1 (BioGRID) [PMID 33961781]; SCARA3 (IntAct/BioGRID) [PMID 26186194, 28514442, 33961781]; SCGB2A2 (IntAct/BioGRID) [PMID 28514442, 33961781]; SCRIB (IntAct/BioGRID) [PMID 28514442, 33961781]; SPSB2 (BioGRID) [PMID 33961781]; SPSB4 (BioGRID) [PMID 33961781].
LRIG1 interacts with ST8SIA4 (BioGRID) [PMID 33961781]; TCTN2 (BioGRID) [PMID 33961781]; TMPRSS11B (BioGRID) [PMID 34709727]; TMPRSS4 (BioGRID) [PMID 34709727]; TP53 (BioGRID) [PMID 32807901]; TRIM67 (BioGRID) [PMID 36215168]; TUBB8 (IntAct/BioGRID) [PMID 28514442, 33961781]; UFSP2 (BioGRID) [PMID 33961781]; USP8 (BioGRID) [PMID 24828152]; VCP (BioGRID) [PMID 23383273]; ZBTB16 (IntAct/BioGRID) [PMID 29317492].